Organism: Homo sapiens
Source: ChEA3 tissue library, circulatory
Content: genes co-expressed with the factor in samples of this tissue

Co-expressed genes (300):
HOXC6, MTCO3P41, CST2P1, RP11-395E19.4, NF1P5, IGKV1OR22-5, RP11-498M14.1, OR8X1P, SPATA31C2, HOXC4, KRT27, RP13-977E11.1, KRT223P, PRG4, PPP1R2P4, HOXC5, OR5S1P, VTA1P1, TEX36, ADRA2C, KHDC1P1, LHX8, SACK1H, IGLJCOR18, SDC4,
AC226119.4, RP11-173M1.5, ISM1, RASD2, PTCD2P2, HMSD, GPR3, PSMA6P3, IRX2-DT, KLF14, CAPSL, KIAA0319, TLCD1, PTHLH, SPATA31A5, F8A1, NSUN5, C8orf33, LRRN4, NBEAP3, FAM81A, GSS, GPR156, RP11-411G2.1, GPR39,
HOXD11, CCNE1, PLP2, KRT32, DLL3, SLC9B1P4, MT1JP, B4GALNT1, PRSS22, CLCF1, MT1DP, RP11-583F2.6, PLEK2, ZNF239, DDX27, LY6K, BAIAP2L1, AP1M2, KCTD14, LSR, METTL1, KRTAP2-3, ELFN1, C1QL4, UTP4,
CRYBG2, FBXL16, AC004231.7, C1QL1, KRT8, MANEAL, PAX2, MNX1, TERT, TP73, FAM43B, DLX1, UGT2B7, ACOT1, TMEM191B, CA10, ELK1, UBE2S, RAP1GAP, SPZ1, UCN2, FERMT1, APOBEC3B, RP5-862K6.4, PKP3,
RBM11, RP11-311H10.7, VSTM1, NOTUM, TGFA, USP43, ZBED10P, TINAG, FBXO2, SUPT20HL1, GCNT1P5, NEUROG2, PDZD4, S100A5, HSD17B10, ZIC2, RASGEF1C, PLEKHN1, INSM2, GAD1, KREMEN2, LARGE2, LHX1, PHF21B, FTCDNL1,
TRAIP, RBBP8, NETO1, BEGAIN, CD70, NUDT1, NFS1, SPDEF, ZNF602P, S100A2, RP13-685P2.7, PDZK1IP1, SPATA31D3, RRP9, BRSK2, RPL6P5, TMEM191A, PADI1, GJB3, TBC1D2, KIF2C, AC007325.4, AC009133.22, P3H2, H2AB3,
ITPKA, ARHGEF5, PYCR3, ADGRB1, MT1E, CNFN, IL22RA1, S100A6, SEPTIN14P12, CSPG5, TRIP13, CDRT15P10, PERM1, SMOX, ENO1, MCIDAS, FTH1P26, SLC35H1, CATSPERZ, SPDYE17, PKMYT1, RPS16P8, MAP7, WWC1, OTX1,
TUBA1C, HENMT1, CFAP90, MLF2, MANBAL, ATIC, RAB19, MAD2L2, E2F1, RP11-727A23.1, ARHGEF16, HOXC9, ZBED2, ADORA1, GALNT14, RIPK4, GCSH, KISS1R, CLPTM1L, PPME1, ACTL8, TMEM200B, MATN4, GREP1, PPIF,
MT2A, FAM241B, TAFA3, TOMM40, CCNO, RP4-800M22.1, NCOR1P1, KIRREL2, IRX5, CTAGE15, FJX1, RHEBL1, PROC, RARRES2P6, MAPK8IP2, LA16C-60H5.7, BCL2L12, CDC42BPG, POLR2C, CTC-459F4.6, ZNF593, STRA13, TATDN2, HSPBP1, SPINT2,
KRT37, LRTM2, IMPDH1P6, DMKN, RP11-350E12.4, CDT1, TMEM52, CENPH, FAM209A, CTAGE8, PFN1, POLD2, RP11-501C14.7, UBE2C, CCDC74A, CLPSL2, RAB34, CHMP1A, SMYD5, PRMT5, RBFA, NELFCD, CTAGE4, PIP4K2C, ALKBH2,
MRTO4, SLC35G1, CAMK2N2, MYBL2, RTN4R, SUV39H1, RECQL4, RIMS3, GALR2, WFDC2, HAS2, PSMC3IP, GNL2, COPRS, ERI3, GPRIN1, ITPA, CATSPERQ, OR2B6, PMM1, DNAI1, CITED4, CCDC74B, NCAPH2, KHDC1L,
GPRC5D, SHISA8, CITED1, HUS1B, CDCA5, CDK5R2, SNX8, H2AB2, ATAD3A, SH2D5, AUNIP, NMD3P1, TOMM34, HNF1B, NOC2L, TTC23L, ADRM1, CLDN9, UBE2FP1, FECH, ARHGEF35, COQ3, KRT23, HOXC13, LBX1

Transcription factor: HOXC8 (homeobox C8)
